Organism: Homo sapiens
Source: Harmonizome dataset CTD Gene-Chemical Interactions
Set type: chemical
Association: gene-chemical associations by manual literature curation
Measurement: association by literature curation

Genes (15):
ORM1, POR, STAT1, CYP1A2, NQO1, ABCB11, ABCG2, AGT, CAT, ALDOA, GSR, CNTF, CYP1A1, HIF1A, STAT3

Gene list: Nitrofurantoin
An imidazolidine-2,4-dione that is hydantoin substituted at position 1 by a (5-nitro-2-furyl)methylene]amino group. An antibiotic that damages bacterial DNA. (Chemical Entities of Biological Interest Ontology, CHEBI_71415)
Link: http://ctdbase.org/detail.go?type=chem&acc=D009582
